# emodin

Organism: Homo sapiens
Source: DSigDB
Evidence: text mining of abstracts

Genes named with it (28):
- BCL2 (BCL2 apoptosis regulator): PMID 24325094, 23771315, 22679728, 21542284, 22159556, 21137369
- ROS1 (ROS proto-oncogene 1, receptor tyrosine kinase): PMID 21660305, 25040975, 23811723, 22321733, 20298810
- ACKR5 (atypical chemokine receptor 5): PMID 20845783, 20726986, 24972579, 20868472, 20298810
- IL1B (interleukin 1 beta): PMID 20043232, 20043232, 24380287, 25026715, 25026715, 21265105
- GYPE (glycophorin E (MNS blood group)): PMID 21524190, 21524190, 22982073, 23523942, 23523942, 23523942
- TNF (tumor necrosis factor): PMID 20473741, 20473741, 22426603, 22408453, 23238477, 22735924
- TP53 (tumor protein p53): PMID 23498817, 25040975, 24113589, 21702981, 22565822, 23962559
- ELF3 (E74 like ETS transcription factor 3): PMID 21769433, 20659264, 21542284, 21491088, 23440366, 23921083
- MPO (myeloperoxidase): PMID 24211853, 20043232, 20572302, 23551520, 23499696
- ATP8A2 (ATPase phospholipid transporting 8A2): PMID 24912934, 20452342, 24741989, 23524196, 24028150, 20855424
- SLC7A1 (solute carrier family 7 member 1): PMID 21478304, 22038303, 22103790, 22903651, 22281609, 22032143
- MAPK3 (mitogen-activated protein kinase 3): PMID 21468599, 19962780, 21168393, 20042515, 24404333, 23674849
- MMP9 (matrix metallopeptidase 9): PMID 21491088, 22375400, 22426603, 21866366, 20372784
- IL6 (interleukin 6): PMID 20726986, 22735924, 24874440, 23144889, 24380287, 22563203
- CDT1 (chromatin licensing and DNA replication factor 1): PMID 21834668, 22159556, 23440366, 20005210, 22253753, 24380838
- BBS9 (Bardet-Biedl syndrome 9): PMID 20707185, 24894567, 23019886, 23397726, 23661991, 24793084
- CASP3 (caspase 3): PMID 22921966, 21491088, 22901410, 21305255, 23866157, 19857484
- MMP2 (matrix metallopeptidase 2): PMID 22876305, 22426603, 21866366, 20372784, 20372784, 24855831
- IRF6 (interferon regulatory factor 6): PMID 24594415, 24872932, 20726986, 22735924, 20796195, 23144889
- ABCA1 (ATP binding cassette subfamily A member 1): PMID 21468599, 21907188, 23174748, 24404333, 24380287, 23605470
- SOD1 (superoxide dismutase 1): PMID 23811723, 21382473, 21382473, 22038303, 23696164
- TAOK1 (TAO kinase 1): PMID 24404333, 24670452, 21265105, 23551520, 22565822, 23499696
- ERCC1 (ERCC excision repair 1, endonuclease non-catalytic subunit): PMID 22799356, 23046742, 19962780, 21168393, 19799875, 23674849
- CYCS (cytochrome c, somatic): PMID 21438405, 21805032, 21305255, 25040975, 23811723, 22321733
- DDR2 (discoidin domain receptor tyrosine kinase 2): PMID 23848338, 19585486, 19585486, 23674849, 23674849, 20855424
- CASP9 (caspase 9): PMID 22159556, 21805032, 22901410, 23866157, 23866157, 24113589
- IL10 (interleukin 10): PMID 21308995, 20473741, 20473741, 24214833, 24693322
- NSG1 (neuronal vesicle trafficking associated 1): PMID 24113589, 21702981, 22484481, 23962559, 19895793
